Organism: Caenorhabditis elegans
Source: Gene Ontology annotations
Aspect: molecular function
Evidence codes: ISS sequence or structural similarity

Genes annotated directly (1):
- mua-3 (Transmembrane cell adhesion receptor mua-3): enables, ISS PMID:11470828

GO term: intermediate filament binding
Binding to an intermediate filament, a distinct elongated structure, characteristically 10 nm in diameter, that occurs in the cytoplasm of higher eukaryotic cells. Intermediate filaments form a fibrous system, composed of chemically heterogeneous subunits and involved in mechanically integrating the various components of the cytoplasmic space.
Identifier: GO:0019215
Parent terms: is a binding
